Organism: Homo sapiens
Source: miEAA, miRPathDB Reactome mature

microRNAs (26):
hsa-miR-3666, hsa-miR-100-5p, hsa-miR-5693, hsa-miR-653-5p, hsa-miR-34a-5p, hsa-miR-301a-3p, hsa-miR-6822-3p, hsa-miR-652-3p, hsa-miR-130a-3p, hsa-miR-4507, hsa-miR-4766-5p, hsa-miR-6839-3p, hsa-miR-8057, hsa-miR-760, hsa-miR-454-3p, hsa-miR-3940-5p, hsa-miR-4304, hsa-miR-296-3p, hsa-miR-98-5p, hsa-miR-615-3p, hsa-miR-1276, hsa-miR-4295, hsa-miR-301b-3p, hsa-miR-3935, hsa-miR-146a-3p,
hsa-miR-629-5p

microRNA set: E3 ubiquitin ligases ubiquitinate target proteins
